AGAP4 (Homo sapiens): relations recorded in curated interaction databases

AGAP4 interacts with HSPB1 (IntAct/BioGRID) [PMID 25277244]; LIG4 (BioGRID) [PMID 22990118]; NEK4 (IntAct/BioGRID) [PMID 25798074]; PRKD2 (BioGRID) [PMID 30652415].